# STARD7

Organism: Homo sapiens
Source: miEAA, NPInter mature

microRNAs (165):
hsa-miR-1-3p, hsa-miR-103a-2-5p, hsa-miR-103b, hsa-miR-105-3p, hsa-miR-107, hsa-miR-1207-3p, hsa-miR-1224-3p, hsa-miR-1236-3p, hsa-miR-124-3p, hsa-miR-1248, hsa-miR-1252-5p, hsa-miR-1258, hsa-miR-1261, hsa-miR-1262, hsa-miR-1271-5p, hsa-miR-1278, hsa-miR-1284, hsa-miR-1288-3p, hsa-miR-1301-3p, hsa-miR-1305, hsa-miR-130b-3p, hsa-miR-1321, hsa-miR-1324, hsa-miR-138-1-3p, hsa-miR-146a-3p,
hsa-miR-146b-3p, hsa-miR-149-3p, hsa-miR-16-1-3p, hsa-miR-183-3p, hsa-miR-184, hsa-miR-186-3p, hsa-miR-188-3p, hsa-miR-18a-3p, hsa-miR-18b-3p, hsa-miR-1915-3p, hsa-miR-192-3p, hsa-miR-193a-3p, hsa-miR-193b-3p, hsa-miR-194-3p, hsa-miR-196a-3p, hsa-miR-196b-3p, hsa-miR-199a-3p, hsa-miR-199b-3p, hsa-miR-200b-3p, hsa-miR-2052, hsa-miR-206, hsa-miR-21-3p, hsa-miR-2110, hsa-miR-212-3p, hsa-miR-224-3p,
hsa-miR-27a-3p, hsa-miR-27b-3p, hsa-miR-302a-3p, hsa-miR-302c-3p, hsa-miR-31-3p, hsa-miR-3116, hsa-miR-3120-3p, hsa-miR-3125, hsa-miR-3132, hsa-miR-3135a, hsa-miR-3154, hsa-miR-3159, hsa-miR-3161, hsa-miR-3165, hsa-miR-3173-3p, hsa-miR-3176, hsa-miR-3180-3p, hsa-miR-3185, hsa-miR-3199, hsa-miR-32-3p, hsa-miR-328-3p, hsa-miR-335-3p, hsa-miR-374a-3p, hsa-miR-374b-3p, hsa-miR-377-3p,
hsa-miR-378a-5p, hsa-miR-378b, hsa-miR-378c, hsa-miR-378d, hsa-miR-378e, hsa-miR-378f, hsa-miR-378h, hsa-miR-378i, hsa-miR-422a, hsa-miR-423-3p, hsa-miR-425-3p, hsa-miR-4254, hsa-miR-4255, hsa-miR-4267, hsa-miR-4270, hsa-miR-4271, hsa-miR-4276, hsa-miR-4279, hsa-miR-4280, hsa-miR-4282, hsa-miR-4291, hsa-miR-4307, hsa-miR-433-3p, hsa-miR-466, hsa-miR-486-3p,
hsa-miR-487a-3p, hsa-miR-490-3p, hsa-miR-491-3p, hsa-miR-492, hsa-miR-493-3p, hsa-miR-497-3p, hsa-miR-506-3p, hsa-miR-508-3p, hsa-miR-513a-3p, hsa-miR-514a-3p, hsa-miR-514b-3p, hsa-miR-517-5p, hsa-miR-517c-3p, hsa-miR-518a-3p, hsa-miR-518b, hsa-miR-518c-3p, hsa-miR-518d-3p, hsa-miR-518e-3p, hsa-miR-518f-3p, hsa-miR-519a-3p, hsa-miR-519b-3p, hsa-miR-519c-3p, hsa-miR-520c-3p, hsa-miR-522-3p, hsa-miR-523-3p,
hsa-miR-526a-5p, hsa-miR-532-3p, hsa-miR-541-3p, hsa-miR-544b, hsa-miR-548c-3p, hsa-miR-548s, hsa-miR-548x-3p, hsa-miR-570-3p, hsa-miR-576-3p, hsa-miR-577, hsa-miR-589-3p, hsa-miR-590-3p, hsa-miR-600, hsa-miR-606, hsa-miR-612, hsa-miR-613, hsa-miR-619-3p, hsa-miR-631, hsa-miR-640, hsa-miR-641, hsa-miR-642a-5p, hsa-miR-644a, hsa-miR-650, hsa-miR-655-3p, hsa-miR-660-5p,
hsa-miR-661, hsa-miR-675-3p, hsa-miR-7-1-3p, hsa-miR-7-2-3p, hsa-miR-758-3p, hsa-miR-759, hsa-miR-764, hsa-miR-765, hsa-miR-767-3p, hsa-miR-875-3p, hsa-miR-877-3p, hsa-miR-922, hsa-miR-936, hsa-miR-940, hsa-miR-96-3p
